Gene set: PMC11087094__F4
Species: Homo sapiens
Database: Harmonizome dataset PFOCR Pathway Figure Associations 2024
Description: Three greatly important metabolic pathways in digestive system tumors (Pathway Figure Optical Character Recognition, )
Study: PMC11087094
Link: https://pfocr.wikipathways.org/figures/PMC11087094__F4.html
Set type: pathway
Association: protein-pathway associations extracted from figures in published literature
Measurement: association by literature curation

Genes (10):
- AGXT (alanine--glyoxylate aminotransferase)
- CS (citrate synthase)
- CYP11B1 (cytochrome P450 family 11 subfamily B member 1)
- CYP11B2 (cytochrome P450 family 11 subfamily B member 2)
- GLUL (glutamate-ammonia ligase)
- HSD11B2 (hydroxysteroid 11-beta dehydrogenase 2)
- HSD17B2 (hydroxysteroid 17-beta dehydrogenase 2)
- PC (pyruvate carboxylase)
- PGP (phosphoglycolate phosphatase)
- SRD5A1 (steroid 5 alpha-reductase 1)
